Lpar4
Mus musculus, miEAA, NPInter mature

microRNAs (12):
mmu-miR-188-3p, mmu-miR-6367, mmu-miR-1942, mmu-miR-511-5p, mmu-miR-6394, mmu-miR-532-3p, mmu-miR-125a-3p, mmu-miR-125b-2-3p, mmu-miR-670-3p, mmu-miR-375-3p, mmu-miR-26b-3p, mmu-miR-351-5p
